Organism: Mus musculus
Source: MSigDB 2026.2.Mm, GO biological process

Members (6):
- Inhbe (inhibin beta-E)
- Klf7 (Kruppel-like transcription factor 7 (ubiquitous))
- Lmna (lamin A)
- Spi1 (Spi-1 proto-oncogene)
- Parp1 (poly (ADP-ribose) polymerase family, member 1)
- Pou4f2 (POU domain, class 4, transcription factor 2)

Gene set: GOBP_NEGATIVE_REGULATION_OF_ADIPOSE_TISSUE_DEVELOPMENT
negative regulation of adipose tissue development
Exact source: GO:1904178
